# decreased protein processing during vegetative growth

Organism: Schizosaccharomyces pombe
Source: PomBase single-locus phenotype annotations

A cellular metabolism phenotype observed in the vegetative growth phase of the life cycle in which the observed occurrence of protein processing is decreased.

Genes whose perturbation gives this phenotype (37):
- atg1 (autophagy serine/threonine protein kinase Atg1): atg1delta (deletion, Western blot assay) PMID:25803873
- atg6 (beclin family protein): atg6delta (deletion, Western blot assay) PMID:25803873
- atg8 (autophagy-associated protein Atg8): atg8delta (deletion, Western blot assay) PMID:25803873
- atg9 (autophagy-associated protein Atg9): atg9delta (deletion, Western blot assay) PMID:25803873
- cdc48 (AAA family ATPase CDC48): cdc48-E319K (amino_acid_mutation, Not assayed or wild type, Western blot assay) PMID:28821619; cdc48-E319K (amino_acid_mutation, Not assayed or wild type, Western blot assay) PMID:23729666; cdc48-N552I (amino_acid_mutation, Not assayed or wild type, Western blot assay) PMID:28821619; 3 more
- cpp1 (protein farnesyltransferase beta subunit Cpp1): cpp1delta (deletion, Western blot assay) PMID:27053105
- crd1 (cardiolipin synthase/ hydrolase fusion protein Crd1;mitochondrial hydrolase, N-terminal portion of Crd1 fusion protein): crd1deltaRGFH (partial_amino_acid_deletion, Overexpression, Western blot assay) PMID:29958934; crd1+ (wild_type, Overexpression, Western blot assay) PMID:29958934
- dsc1 (ubiquitin-protein ligase E3): dsc1delta (deletion, Western blot assay) PMID:23729666; dsc1delta (deletion, Western blot assay) PMID:21504829; dsc1delta (deletion, Western blot assay) PMID:27655872
- dsc2 (Dsc E3 ligase complex subunit Dsc2): dsc2delta (deletion, Western blot assay) PMID:23729666; dsc2delta (deletion, Western blot assay) PMID:21504829; dsc2delta (deletion, Western blot assay) PMID:28202541
- dsc3 (protein dsc3): dsc3delta (deletion, Western blot assay) PMID:23729666; dsc3delta (deletion, Western blot assay) PMID:21504829
- dsc4 (DSC E3 ubiquitin ligase complex subunit Dsc4): dsc4delta (deletion, Western blot assay) PMID:23729666; dsc4delta (deletion, Western blot assay) PMID:21504829
- dsc5 (UBA/UAS domain-containing protein): dsc5delta (deletion, Western blot assay) PMID:23729666
- fsv1 (SNARE Stx8): fsv1delta (deletion, gel electrophoresis) PMID:14575697; fsv1delta (deletion, Western blot assay) PMID:33788833
- fxn1 (frataxin): fxn1+ (wild_type, Overexpression, Other) PMID:24997422
- gcs1 (glutamate-cysteine ligase Gcs1): gcs1delta (deletion, Western blot assay) PMID:27053105
- isp6 (vacuolar serine protease Isp6): isp6delta (deletion, Western blot assay) PMID:33788833
- krp1 (kexin): krp1-R82A,R102A (amino_acid_mutation, Not assayed or wild type, sodium dodecyl sulfate polyacrylamide gel electrophoresis) PMID:8879047; krp1-R82A,R102A (amino_acid_mutation, Not assayed or wild type, gel electrophoresis) PMID:9418887; krp1-W578* (partial_amino_acid_deletion, Not assayed or wild type, gel electrophoresis) PMID:9418887; 6 more
- met6 (homoserine O-acetyltransferase Met6): met6delta (deletion, Western blot assay) PMID:27053105
- mga2 (IPT/TIG ankyrin repeat-containing transcription regulator): mga2-K1059R,K1072R (amino_acid_deletion_and_mutation, Not assayed or wild type, Western blot assay) PMID:42562571; mga2-CTerm(105aa)Sj (fusion_or_chimera, Not assayed or wild type, Western blot assay) PMID:42562571; mga2-W1121L (amino_acid_mutation, Not assayed or wild type, Western blot assay) PMID:42562571; 6 more
- pdf1 (palmitoyl protein thioesterase/ dolichol pyrophosphate phosphatase fusion protein Pdf1): pdf1-R363A (amino_acid_mutation, Not assayed or wild type, sodium dodecyl sulfate polyacrylamide gel electrophoresis) PMID:15075260
- ppr6 (PPR-repeat protein ppr6): ppr6delta (deletion, Western blot assay) PMID:27053105
- pqr1 (ubiquitin-protein ligase E3): pqr1delta (deletion, Western blot assay) PMID:34147496
- psp3 (serine protease Psp3): psp3delta (deletion, Western blot assay) PMID:33788833
- ptc4 (mitochondrial serine/threonine protein phosphatase PP2C catalytic subunit Ptc4): ptc4-R8A,R10A,R27A (amino_acid_mutation, Not assayed or wild type, Western blot assay) PMID:22139357
- rbd2 (rhomboid protease Rbd2): rbd2-G246R (amino_acid_mutation, Not assayed or wild type, Western blot assay) PMID:27655872; rbd2-S130A (amino_acid_mutation, Overexpression, Western blot assay) PMID:27655872; rbd2-G128V (amino_acid_mutation, Not assayed or wild type, Western blot assay) PMID:27655872; 7 more
- scp1 (Sre1 cleavage-activating protein Scap Scp1): scp1delta (deletion, Western blot assay) PMID:15797383
- sde2 (splicing regulator Sde2): sde2(GVKGG) (amino_acid_mutation, Not assayed or wild type, Western blot assay) PMID:28947618; sde2(GAKGG) (amino_acid_mutation, Not assayed or wild type, Western blot assay) PMID:28947618
- sec28 (coatomer epsilon subunit protein): sec28delta (deletion, Western blot assay) PMID:27053105
- sre1 (transcription factor Sre1): sre1-M410E (amino_acid_mutation, Not assayed or wild type, Western blot assay) PMID:23729666; sre1-L413T (amino_acid_mutation, Not assayed or wild type, Western blot assay) PMID:23729666; sre1-G412E (amino_acid_mutation, Not assayed or wild type, Western blot assay) PMID:23729666; 2 more
- sre2 (membrane-tethered transcription factor): sre2-L684T (amino_acid_mutation, Overexpression, Western blot assay) PMID:23729666; sre2-D770L (amino_acid_mutation, Overexpression, Western blot assay) PMID:23729666; sre2-G680E (amino_acid_mutation, Overexpression, Western blot assay) PMID:23729666; 14 more
- sst4 (ESCRT 0 complex subunit sst4): sst4delta (deletion, Western blot assay) PMID:33788833
- trx2 (thioredoxin Trx2): trx2delta (deletion, Western blot assay) PMID:27053105
- ubc4 (ubiquitin-conjugating enzyme Ubc4): ubc4-P61S (amino_acid_mutation, Not assayed or wild type, Western blot assay) PMID:23729666
- ubp15 (ubiquitin hydrolase Ubp15): ubp15delta (deletion, Western blot assay) PMID:28947618
- ufd1 (Hrd1 ubiquitin ligase complex subunit Ufd1): ufd1-5 (amino_acid_mutation, Knockdown, Western blot assay) PMID:28821619; ufd1-7 (amino_acid_mutation, Knockdown, Western blot assay) PMID:28821619; ufd1-8 (amino_acid_mutation, Knockdown, Western blot assay) PMID:28821619
- vps45 (vacuolar sorting protein Vps45): vps45delta (deletion, gel electrophoresis) PMID:17287531
- vps66 (acyltransferase): vps66delta (deletion, Western blot assay) PMID:27053105

Identifier: FYPO:0001422
Synonyms: decreased protein maturation by peptide bond cleavage during vegetative growth; decreased protein maturation by peptide bond hydrolysis during vegetative growth; reduced protein processing during vegetative growth
Parent terms: is a abnormal protein processing during vegetative growth
